# Lymphatic endothelial cell, Brain

Organism: Mus musculus
Source: CellMarker 2.0
Tissue: Brain
Condition: normal

Marker genes (3):
- Flt4 (FMS-like tyrosine kinase 4): experiment (PMID 33890853)
- Lyve1 (lymphatic vessel endothelial hyaluronan receptor 1): experiment (PMID 33890853)
- Prox1 (prospero homeobox 1): experiment (PMID 33890853)

Cell Ontology: CL:0002138
Papers: Redefining the heterogeneity of peripheral nerve cells in health and autoimmunity. Proceedings of the National Academy of Sciences of the United States of America 2020 (PMID 32295886) | Transcriptional profiling of mouse peripheral nerves to the single-cell level to build a sciatic nerve ATlas (SNAT). eLife 2021 (PMID 33890853)
